Organism: Sus scrofa
Source: Gene Ontology annotations
Aspect: cellular component
Evidence codes: IBA biological aspect of ancestor; IEA electronic annotation

Genes annotated directly (6):
- PIK3CD (phosphatidylinositol-4,5-bisphosphate 3-kinase catalytic subunit delta): part of, IEA
- PIK3CB (phosphatidylinositol-4,5-bisphosphate 3-kinase catalytic subunit beta): part of, IEA
- PIK3R3 (phosphoinositide-3-kinase regulatory subunit 3): part of, IBA
- PIK3CG (phosphatidylinositol-4,5-bisphosphate 3-kinase catalytic subunit gamma): part of, IBA
- PIK3R2 (phosphoinositide-3-kinase regulatory subunit 2): part of, IBA; IEA
- PIK3R1 (phosphoinositide-3-kinase regulatory subunit 1): part of, IBA; IEA

GO term: phosphatidylinositol 3-kinase complex, class IA
A class I phosphatidylinositol 3-kinase complex that possesses 1-phosphatidylinositol-4-phosphate 3-kinase activity; comprises a catalytic class IA phosphoinositide 3-kinase (PI3K) subunit and an associated SH2 domain-containing regulatory subunit that is a member of a family of related proteins often called p85 proteins. Through the interaction with the SH2-containing adaptor subunits, Class IA PI3K catalytic subunits are linked to tyrosine kinase signaling pathways.
Identifier: GO:0005943
Synonyms: 1-phosphatidylinositol-4-phosphate 3-kinase, class IA complex; 1-phosphatidylinositol-4-phosphate kinase, class IA complex; class IA PI3K complex; phosphoinositide 3-kinase complex, class IA
Parent terms: is a phosphatidylinositol 3-kinase complex, class I
